microRNA set: RP11-841O20.2
Species: Homo sapiens
Database: miEAA, NPInter mature

microRNAs (14):
hsa-miR-92a-1-5p, hsa-miR-211-3p, hsa-miR-204-3p, hsa-miR-613, hsa-miR-212-5p, hsa-miR-22-3p, hsa-miR-214-5p, hsa-miR-193b-3p, hsa-miR-670-5p, hsa-miR-330-3p, hsa-miR-486-3p, hsa-miR-326, hsa-miR-25-3p, hsa-miR-132-3p
